Organism: Candida dubliniensis CD36
Source: Gene Ontology annotations
Aspect: cellular component
Evidence codes: IEA electronic annotation

Genes annotated directly: part of, IEA (10):
CD36_20960, CD36_41980, CD36_43480, CD36_23320, CD36_03570, CD36_27500, CD36_01090, RRP6, CD36_11570, RRP42

GO term: exosome (RNase complex)
A ribonuclease complex that has 3-prime to 5-prime exoribonuclease activity and possibly endoribonuclease activity, producing 5-prime-phosphomonoesters. Participates in a multitude of cellular RNA processing and degradation events preventing nuclear export and/or translation of aberrant RNAs. Restricted to processing linear and circular single-stranded RNAs (ssRNA) only. RNAs with complex secondary structures may have to be unwound or pre-processed by co-factors prior to entering the complex, esp if the 3-prime end is structured.
Identifier: GO:0000178
Synonyms: exosome (ribonucleasease complex); exosome multienzyme ribonuclease complex
Parent terms: is a exoribonuclease complex; part of intracellular anatomical structure
